# glycylpeptide N-tetradecanoyltransferase activity

Organism: Candida albicans SC5314
Source: Gene Ontology annotations
Aspect: molecular function
Evidence codes: IBA biological aspect of ancestor; IDA direct assay; IGI genetic interaction; IMP mutant phenotype

Catalysis of the reaction: tetradecanoyl-CoA + glycyl-peptide = CoA + N-tetradecanoylglycyl-peptide.

Genes annotated directly (1):
- NMT1 (glycylpeptide N-tetradecanoyltransferase): enables, IDA PMID:1569105; IDA PMID:1512254; IDA PMID:8300631; IDA PMID:9115247; 4 more

Identifier: GO:0004379
Synonyms: N-myristoyltransferase activity
Parent terms: is a myristoyltransferase activity
